# ABplapapaa

Organism: Caenorhabditis elegans
Source: Alliance of Genome Resources curated wild-type expression

embryonic cell

Genes expressed here (6):
- elt-6 (Transcription factor elt-6): (Nematoda Life Stage, in situ reporter) PMID:11532911
- vab-1 (Ephrin receptor 1): (Nematoda Life Stage, in situ reporter) PMID:22197242; (Nematoda Life Stage, in situ reporter) PMID:9506518
- egl-18 (Putative transcription factor egl-18): (Nematoda Life Stage, in situ reporter) PMID:11532911
- plx-2 (Plexin-2): (Nematoda Life Stage, in situ reporter) PMID:17507686; (Nematoda Life Stage, in situ reporter) PMID:22197242
- vab-15 (Homeobox protein vab-15): (Nematoda Life Stage, expression assay) PMID:28716930
- ten-1 (EGF-like domain-containing protein;Teneurin-1;Tox-GHH domain-containing protein): (Nematoda Life Stage, in situ reporter) PMID:15936327

Identifier: WBbt:0006017
Parent terms: is a embryonic cell
